Compound: WAY-606551
Species: Homo sapiens
Database: Probes & Drugs

Targets (12):
- CYP1A2 (cytochrome P450 family 1 subfamily A member 2): biochemical pActivity 6.0
- CYP2C19 (cytochrome P450 family 2 subfamily C member 19): biochemical pActivity 5.55
- CYP2C9 (cytochrome P450 family 2 subfamily C member 9): biochemical pActivity 5.5
- CYP2D6 (cytochrome P450 family 2 subfamily D member 6 (gene/pseudogene)): biochemical pActivity 5.45
- FTL (ferritin light chain): biochemical pActivity 4.75
- HPGD (15-hydroxyprostaglandin dehydrogenase): biochemical pActivity 5.15
- KMT2A (lysine methyltransferase 2A): biochemical pActivity 4.55
- MEN1 (menin 1): biochemical pActivity 4.55
- NPC1 (NPC intracellular cholesterol transporter 1): biochemical pActivity 5.45
- RAB9A (RAB9A, member RAS oncogene family): biochemical pActivity 5.45
- RORC (RAR related orphan receptor C): biochemical pActivity 5.25
- SMN1 (survival of motor neuron 1, telomeric): biochemical pActivity 4.45
